# microtubule organizing center part (GO:0044450)

Organism: Caenorhabditis elegans
Source: WormEnrichr library GO Cellular Component AutoRIF
Set type: genes linked to the term through PubMed papers that mention both

Genes (12):
- unc-84 (Nuclear migration and anchoring protein unc-84)
- tpxl-1 (TPX2 domain-containing protein)
- plk-1 (Serine/threonine-protein kinase plk-1)
- rsa-1 (Serine/threonine-protein phosphatase 2A regulatory subunit rsa-1)
- anc-1 (Calponin-homology (CH) domain-containing protein;KASH domain-containing protein;Nuclear anchorage protein 1)
- spd-2 (Spindle-defective protein 2)
- unc-75 (RRM domain-containing protein)
- rsa-2 (Regulator of spindle assembly protein 2)
- klp-7 (Kinesin-like protein)
- zyg-1 (putative serine/threonine-protein kinase zyg-1)
- szy-20 (SUZ domain-containing protein;Suppressor of zyg-1 protein 20)
- spd-5 (Spindle-defective protein 5)
